Factor: CTCFL (CCCTC-binding factor like) (part 1 of 7)
Species: Homo sapiens
Database: GTRD 20.06
Method: at least one ChIP-seq meta-cluster of the factor in the promoter, -1000 to +100 bp from the transcription start site

Bound genes (18813):
A1BG, A1BG-AS1, A2M-AS1, A2ML1, AAAS, AACS, AADAT, AAGAB, AAK1, AAMDC, AAMP, AANAT, AAR2, AARD, AARS1, AARS2, AARSD1, AASDH, AASDHPPT, AATBC, AATF, ABALON, ABAT, ABCA13, ABCA15P,
ABCA17P, ABCA2, ABCA3, ABCA4, ABCA5, ABCA7, ABCB10, ABCB4, ABCB6, ABCB7, ABCB8, ABCB9, ABCC1, ABCC10, ABCC11, ABCC12, ABCC13, ABCC3, ABCC4, ABCC5, ABCC5-AS1, ABCC8, ABCC9, ABCD1, ABCD2,
ABCD3, ABCD4, ABCE1, ABCF1, ABCF2, ABCF3, ABCG1, ABCG2, ABCG4, ABHD1, ABHD10, ABHD11, ABHD12, ABHD12B, ABHD14A, ABHD14A-ACY1, ABHD14B, ABHD15, ABHD16A, ABHD17A, ABHD17B, ABHD17C, ABHD18, ABHD2, ABHD3,
ABHD4, ABHD5, ABHD6, ABHD8, ABI1, ABI2, ABI3, ABI3BP, ABITRAM, ABL1, ABL2, ABLIM2, ABLIM3, ABO, ABR, ABRACL, ABRAXAS1, ABT1, ABTB1, ABTB2, ABTB3, AC000035.1, AC001226.1, AC002064.1, AC002094.4,
AC002310.2, AC002310.4, AC002368.1, AC002401.4, AC002456.1, AC002470.1, AC002480.4, AC002551.1, AC002563.1, AC003070.1, AC003101.2, AC003102.1, AC003991.1, AC004069.1, AC004156.1, AC004160.1, AC004466.2, AC004522.3, AC004528.1, AC004528.2, AC004584.1, AC004597.1, AC004637.1, AC004706.1, AC004771.3,
AC004771.4, AC004803.1, AC004825.2, AC004837.2, AC004839.2, AC004854.2, AC004895.1, AC004908.2, AC005013.1, AC005096.1, AC005224.1, AC005225.2, AC005229.4, AC005256.1, AC005261.2, AC005288.1, AC005329.2, AC005332.1, AC005332.4, AC005342.1, AC005379.1, AC005381.1, AC005391.1, AC005486.1, AC005519.1,
AC005523.1, AC005597.1, AC005606.2, AC005609.2, AC005609.5, AC005614.1, AC005618.1, AC005696.1, AC005746.2, AC005746.3, AC005757.1, AC005759.1, AC005779.2, AC005785.1, AC005786.2, AC005789.1, AC005828.3, AC005828.4, AC005837.4, AC005856.1, AC005901.1, AC005906.2, AC005912.2, AC005920.1, AC005972.1,
AC005972.3, AC006026.3, AC006058.3, AC006115.1, AC006116.6, AC006116.9, AC006213.2, AC006299.1, AC006435.3, AC006449.6, AC006483.2, AC006504.7, AC006511.4, AC006960.3, AC006974.1, AC007029.1, AC007250.1, AC007375.3, AC007384.1, AC007405.3, AC007493.2, AC007563.2, AC007601.2, AC007637.1, AC007656.2,
AC007663.3, AC007663.4, AC007686.3, AC007834.1, AC007881.3, AC007922.1, AC007923.4, AC007991.3, AC008060.2, AC008060.4, AC008115.1, AC008115.3, AC008280.3, AC008395.1, AC008403.3, AC008406.3, AC008438.2, AC008494.3, AC008522.1, AC008543.5, AC008567.2, AC008572.1, AC008608.2, AC008622.2, AC008641.1,
AC008667.3, AC008667.4, AC008676.1, AC008686.1, AC008734.2, AC008735.2, AC008736.2, AC008738.1, AC008738.7, AC008750.5, AC008763.1, AC008764.6, AC008764.7, AC008825.1, AC008840.1, AC008875.1, AC008878.3, AC008897.2, AC009061.1, AC009093.2, AC009093.6, AC009107.1, AC009118.2, AC009126.1, AC009127.1,
AC009133.2, AC009133.4, AC009163.4, AC009163.7, AC009229.1, AC009309.1, AC009320.1, AC009403.2, AC009478.1, AC009487.1, AC009487.3, AC009495.3, AC009509.2, AC009560.1, AC009570.1, AC009720.1, AC009806.1, AC009812.1, AC009831.1, AC009902.3, AC009961.1, AC010145.1, AC010163.1, AC010198.1, AC010205.1,
AC010223.1, AC010271.2, AC010319.3, AC010319.5, AC010320.1, AC010325.2, AC010327.5, AC010335.1, AC010336.1, AC010336.3, AC010401.1, AC010422.2, AC010487.3, AC010504.1, AC010547.2, AC010654.1, AC010719.1, AC010729.2, AC010735.2, AC010761.2, AC010761.5, AC010761.6, AC010776.2, AC010894.3, AC010913.1,
AC010969.1, AC010973.2, AC010980.1, AC010997.2, AC010997.3, AC010997.5, AC011005.4, AC011352.1, AC011352.3, AC011374.1, AC011389.2, AC011445.2, AC011455.1, AC011466.1, AC011466.3, AC011468.5, AC011474.2, AC011474.3, AC011498.1, AC011500.3, AC011731.1, AC011815.1, AC011815.2, AC012073.1, AC012150.1,
AC012306.2, AC012313.7, AC012313.9, AC012322.1, AC012339.1, AC012358.3, AC012366.1, AC012368.1, AC012485.1, AC012506.2, AC012508.1, AC012508.2, AC012531.1, AC012615.1, AC012676.1, AC012676.3, AC013394.1, AC013553.4, AC013565.3, AC013726.1, AC015468.3, AC015631.1, AC015712.1, AC015726.2, AC015795.1,
AC015802.4, AC015813.1, AC015813.4, AC015849.2, AC015871.4, AC015912.3, AC016027.1, AC016257.1, AC016405.2, AC016722.3, AC016738.1, AC016773.1, AC016831.1, AC016876.3, AC017083.1, AC017100.1, AC017104.1, AC017104.3, AC018521.2, AC018558.2, AC018648.1, AC018653.1, AC018653.3, AC018730.1, AC018755.1,
AC018761.2, AC018761.4, AC018814.1, AC018926.2, AC019103.1, AC019131.1, AC019211.1, AC020659.2, AC020765.2, AC020905.1, AC020910.5, AC020922.4, AC020978.4, AC021016.3, AC021087.4, AC021188.1, AC021491.1, AC021549.1, AC021594.2, AC022007.1, AC022034.4, AC022098.2, AC022098.4, AC022113.1, AC022144.1,
AC022154.1, AC022182.1, AC022188.1, AC022201.2, AC022364.1, AC022509.3, AC022509.4, AC022613.2, AC022706.1, AC022784.3, AC022784.6, AC022916.1, AC023300.1, AC023509.3, AC023790.2, AC023824.1, AC024267.6, AC024651.2, AC025048.1, AC025165.5, AC025257.1, AC025262.1, AC025278.1, AC025283.2, AC025287.2,
AC025437.4, AC025442.1, AC025580.3, AC025754.1, AC025766.1, AC026124.2, AC026191.1, AC026202.2, AC026202.3, AC026471.5, AC026691.1, AC026770.1, AC027031.2, AC027277.2, AC027307.1, AC027307.3, AC027373.1, AC027449.1, AC027575.2, AC027601.3, AC027601.4, AC027644.3, AC027682.4, AC027682.6, AC027796.1,
AC032011.1, AC034102.3, AC034102.6, AC034206.1, AC034226.1, AC040174.1, AC040914.1, AC040934.1, AC048341.2, AC051619.4, AC051619.6, AC051619.7, AC053503.5, AC055716.3, AC055811.3, AC061961.1, AC062004.1, AC064801.1, AC064807.3, AC064836.3, AC067750.1, AC067751.1, AC067930.1, AC068025.1, AC068205.1,
AC068205.2, AC068389.2, AC068418.1, AC068473.5, AC068580.1, AC068672.1, AC068724.1, AC068790.6, AC068831.6, AC068987.2, AC069148.1, AC069185.1, AC069213.1, AC069285.2, AC069366.2, AC073046.1, AC073050.1, AC073263.2, AC073314.1, AC073389.1, AC073508.3, AC073657.1, AC073842.2, AC073912.2, AC073957.1,
AC074032.1, AC074044.1, AC074050.2, AC074099.1, AC074183.1, AC074212.1, AC074237.1, AC074286.1, AC078802.1, AC078828.1, AC078846.1, AC078852.2, AC078909.1, AC078929.1, AC079174.1, AC079305.1, AC079305.3, AC079313.2, AC079414.3, AC079447.1, AC079610.1, AC079790.1, AC079834.2, AC079949.1, AC079949.2,
AC080013.5, AC080075.1, AC080078.1, AC080188.1, AC083843.2, AC083880.1, AC084018.1, AC084018.2, AC084030.1, AC084125.1, AC084211.1, AC084346.1, AC084809.1, AC084864.1, AC087164.1, AC087222.1, AC087239.1, AC087257.1, AC087276.2, AC087289.2, AC087289.5, AC087388.1, AC087521.1, AC087623.2, AC090115.1,
AC090164.2, AC090409.1, AC090503.1, AC090510.3, AC090527.3, AC090607.5, AC090630.1, AC090826.2, AC090844.2, AC090912.1, AC090952.2, AC091045.1, AC091062.1, AC091133.3, AC091153.4, AC091212.1, AC091271.1, AC091564.2, AC091564.5, AC091564.6, AC091588.1, AC091736.1, AC091820.2, AC091965.1, AC092068.1,
AC092068.2, AC092117.1, AC092119.3, AC092143.2, AC092171.4, AC092265.1, AC092431.1, AC092468.1, AC092535.4, AC092634.4, AC092720.1, AC092807.3, AC092944.1, AC093010.2, AC093152.1, AC093248.1, AC093249.2, AC093424.1, AC093459.1, AC093503.1, AC093512.1, AC093523.1, AC093677.2, AC093702.1, AC093904.1,
AC096536.2, AC096649.1, AC096745.2, AC097358.2, AC097372.1, AC097532.2, AC097639.1, AC097724.1, AC098614.1, AC098828.2, AC098850.2, AC098934.4, AC099343.2, AC099398.1, AC099508.1, AC099524.1, AC099541.1, AC099684.3, AC099786.3, AC099811.5, AC100775.1, AC100778.1, AC100778.2, AC100778.3, AC100793.2,
AC100835.1, AC100871.2, AC103564.1, AC103591.3, AC103702.1, AC103724.3, AC103740.2, AC103808.3, AC103925.1, AC103949.1, AC103952.1, AC104123.1, AC104129.1, AC104187.1, AC104472.1, AC104564.2, AC104564.3, AC104564.4, AC104640.1, AC104662.2, AC104695.4, AC104758.2, AC104777.1, AC105137.2, AC105219.2,
AC105935.1, AC106028.2, AC106739.1, AC106789.1, AC106799.1, AC106874.1, AC106886.3, AC107294.1, AC107294.3, AC107373.2, AC107884.2, AC108002.1, AC108025.1, AC108134.2, AC108142.1, AC108488.1, AC108693.2, AC108751.4, AC108868.2, AC109322.1, AC110285.5, AC110285.6, AC110769.1, AC110769.2, AC111170.2,
AC112220.2, AC112236.2, AC112721.2, AC112907.1, AC112907.3, AC113189.1, AC113194.1, AC113398.2, AC113608.2, AC114271.1, AC114488.3, AC114730.1, AC114737.3, AC114803.1, AC114912.1, AC114956.1, AC114956.3, AC115618.1, AC116021.1, AC116036.2, AC116312.1, AC116351.2, AC117394.2, AC117500.3, AC118553.1,
AC118658.1, AC118754.2, AC118755.2, AC120024.1, AC120114.2, AC120498.9, AC121338.2, AC121757.1, AC121761.2, AC124067.1, AC124784.1, AC125494.1, AC125613.1, AC126175.2, AC126177.3, AC126763.1, AC126773.6, AC127002.2, AC127029.2, AC128687.2, AC128709.1, AC129492.2, AC130343.2, AC130371.1, AC131235.3,
AC132872.1, AC133106.1, AC133550.3, AC133552.5, AC133919.1, AC133919.2, AC134043.2, AC134312.6, AC134349.1, AC134682.1, AC134772.1, AC134775.1, AC135048.3, AC135050.3, AC135050.5, AC135178.4, AC137590.2, AC137630.3, AC138207.4, AC138466.1, AC138512.1, AC138932.2, AC139149.1, AC139530.1, AC140118.1,
AC140725.1, AC142472.1, AC144836.1, AC145207.1, AC145285.2, AC145285.3, AC145285.6, AC147067.1, AC211433.2, AC211476.2, AC233280.1, AC233992.1, AC233992.3, AC242426.2, AC242426.3, AC243547.2, AC243571.2, AC243585.2, AC243654.3, AC243829.1, AC243960.1, AC243965.2, AC243967.3, AC244453.2, AC245014.1,
AC245014.3, AC245041.2, AC245052.1, AC245140.2, AC245884.8, AC246785.3, AC254629.1, AC254633.1, ACAA1, ACAA2, ACACA, ACACB, ACAD10, ACAD11, ACAD8, ACAD9, ACADM, ACADS, ACADSB, ACADVL, ACAN, ACAP1, ACAP2, ACAP3, ACAT1,
ACBD3, ACBD4, ACBD5, ACBD7, ACCS, ACD, ACE, ACER2, ACER3, ACHE, ACIN1, ACKR2, ACKR3, ACLY, ACO1, ACO2, ACOT11, ACOT12, ACOT13, ACOT2, ACOT4, ACOT7, ACOT9, ACOX1, ACOX2,
ACOX3, ACOXL, ACOXL-AS1, ACP1, ACP2, ACP3, ACP5, ACP6, ACP7, ACSBG1, ACSF2, ACSF3, ACSL1, ACSL3, ACSL4, ACSL6, ACSM1, ACSS1, ACSS2, ACSS3, ACTA2, ACTB, ACTG1, ACTG1P14, ACTG1P25,
ACTL6A, ACTL6B, ACTL8, ACTMAP, ACTN1, ACTN1-DT, ACTN2, ACTN3, ACTN4, ACTR10, ACTR1A, ACTR1B, ACTR2, ACTR3, ACTR3B, ACTR3C, ACTR5, ACTR6, ACTR8, ACTRT3, ACVR1, ACVR1B, ACVR1C, ACVR2A, ACVR2B,
ACVR2B-AS1, ACY1, ACY3, ACYP1, ACYP2, ADA, ADAD2, ADAM10, ADAM11, ADAM12, ADAM15, ADAM17, ADAM19, ADAM22, ADAM23, ADAM29, ADAM30, ADAM32, ADAM33, ADAM3A, ADAM8, ADAM9, ADAMTS1, ADAMTS10, ADAMTS12,
ADAMTS13, ADAMTS14, ADAMTS16, ADAMTS16-DT, ADAMTS17, ADAMTS18, ADAMTS19, ADAMTS20, ADAMTS3, ADAMTS6, ADAMTS7, ADAMTS7P1, ADAMTS7P4, ADAMTS9, ADAMTSL2, ADAMTSL3, ADAMTSL4, ADAMTSL5, ADAP1, ADAP2, ADAR, ADARB1, ADAT1, ADAT2, ADAT3,
ADCK1, ADCK2, ADCK5, ADCY1, ADCY10P1, ADCY3, ADCY4, ADCY5, ADCY6, ADCY6-DT, ADCY7, ADCY8, ADCY9, ADCYAP1, ADCYAP1R1, ADD1, ADD2, ADD3, ADD3-AS1, ADGB, ADGB-DT, ADGRA1, ADGRA2, ADGRA3, ADGRA3P1,
ADGRB1, ADGRB2, ADGRB3, ADGRE2, ADGRE3, ADGRE5, ADGRF3, ADGRG1, ADGRG6, ADGRL1, ADGRL1-AS1, ADGRL3, ADGRV1, ADH5, ADH5P3, ADHFE1, ADIPOR1, ADIPOR2, ADIRF, ADISSP, ADK, ADM, ADM2, ADNP, ADNP-AS1,
ADNP2, ADO, ADORA1, ADORA2A, ADORA2A-AS1, ADORA2B, ADPGK, ADPGK-AS1, ADPRH, ADPRHL1, ADPRM, ADPRS, ADRA1B, ADRA1D, ADRA2A, ADRA2B, ADRA2C, ADRB1, ADRB3, ADRM1, ADSL, ADSS1, ADSS2, ADTRP, AEBP1,
AEBP2, AEN, AF038458.2, AF067845.5, AF106564.1, AF129075.2, AF129408.1, AF131216.4, AF213884.3, AFAP1, AFAP1L1, AFAP1L2, AFDN, AFF1, AFF2, AFF4, AFF4-DT, AFG1L, AFG2A, AFG2B, AFG3L1P, AFG3L2, AFMID, AFTPH, AGAP1,
AGAP2, AGAP2-AS1, AGAP3, AGBL1, AGBL4, AGBL5, AGBL5-AS1, AGFG1, AGGF1, AGK, AGK-DT, AGL, AGMAT, AGMO, AGO1, AGO2, AGO3, AGO4, AGPAT1, AGPAT2, AGPAT3, AGPAT4, AGPAT5, AGPS, AGPS-DT,
AGRN, AGTPBP1, AGTR1, AGTRAP, AHCTF1, AHCY, AHCYL1, AHCYL2, AHDC1, AHI1, AHI1-DT, AHNAK, AHNAK2, AHRR, AHSA1, AHSA2P, AIDA, AIF1L, AIG1, AIMP1, AIMP2, AIPL1, AIRE, AIRIM, AJAP1,
AJM1, AJUBA, AK1, AK2, AK3, AK4, AK5, AK6, AK7, AK9, AKAIN1, AKAP1, AKAP1-DT, AKAP10, AKAP11, AKAP12, AKAP13, AKAP17A, AKAP19, AKAP2, AKAP5, AKAP7, AKAP8, AKAP8L, AKAP9,
AKIP1, AKIRIN1, AKIRIN2, AKNA, AKNAD1, AKR1A1, AKR1B1, AKR1D1, AKR1E2, AKR7A2, AKT1, AKT1S1, AKT2, AKT3, AKTIP, AL008635.1, AL008718.2, AL009181.1, AL020996.1, AL020997.2, AL021878.2, AL022157.1, AL022313.2, AL022315.1, AL022328.1,
AL023803.3, AL023806.1, AL023881.1, AL031289.1, AL031432.3, AL031665.2, AL031848.1, AL031848.2, AL033528.2, AL034428.1, AL034548.1, AL035404.2, AL035420.3, AL035427.1, AL035701.1, AL049597.2, AL049780.2, AL049796.1, AL049874.3, AL050403.2, AL080276.2, AL109614.1, AL109945.1, AL109976.1, AL117332.1,
AL117335.1, AL117378.2, AL117379.1, AL118522.1, AL118556.1, AL121578.3, AL121672.3, AL121906.1, AL121985.1, AL121988.1, AL132642.1, AL132801.1, AL133346.1, AL133396.2, AL133499.1, AL133551.1, AL135905.1, AL135960.1, AL136131.3, AL136141.1, AL136172.1, AL136301.1, AL136304.1, AL136309.4, AL136982.7,
AL137009.1, AL137060.3, AL137230.1, AL137784.2, AL137802.2, AL137856.1, AL138762.1, AL138767.1, AL138831.1, AL138831.2, AL138885.2, AL138895.1, AL138899.1, AL138966.2, AL138995.1, AL139035.1, AL139246.5, AL139286.2, AL139288.1, AL139384.2, AL139412.1, AL139420.2, AL139424.1, AL139807.1, AL157371.1,
AL157400.5, AL157813.1, AL157832.1, AL157871.6, AL157888.1, AL157904.1, AL158055.1, AL158151.3, AL158152.2, AL158211.3, AL158835.2, AL160291.1, AL160313.1, AL160408.2, AL160411.1, AL161668.1, AL161669.3, AL161729.1, AL161729.2, AL161756.1, AL161772.1, AL161785.3, AL161937.1, AL162171.1, AL162231.2,
AL162274.1, AL162311.3, AL162386.2, AL162412.1, AL162595.2, AL162713.1, AL353622.2, AL353708.1, AL353708.3, AL353732.1, AL353771.1, AL353801.3, AL353803.4, AL354811.1, AL354813.1, AL354836.1, AL354892.1, AL354919.2, AL355001.2, AL355075.3, AL355075.4, AL355472.2, AL355482.1, AL355490.2, AL355870.1,
AL356108.1, AL356309.2, AL356488.2, AL356489.1, AL356652.1, AL356859.1, AL357033.3, AL357054.3, AL357078.1, AL357127.1, AL357140.2, AL357314.1, AL357552.2, AL358472.4, AL358473.1, AL358613.2, AL358790.1, AL358933.1, AL359182.1, AL359237.1, AL359258.2, AL359317.1, AL359397.1, AL359551.1, AL359710.1,
AL359711.2, AL359764.1, AL359878.1, AL359915.1, AL360012.1, AL360181.1, AL360182.2, AL360270.3, AL365295.1, AL365361.1, AL365436.2, AL390066.1, AL390195.1, AL390860.1, AL390866.1, AL391069.3, AL391262.1, AL392046.1, AL392089.1, AL392172.1, AL442071.1, AL442128.2, AL445237.1, AL445248.1, AL445288.1,
AL445490.1, AL445645.1, AL445685.1, AL449266.1, AL449423.1, AL450267.1, AL450344.3, AL450990.1, AL450992.1, AL451007.2, AL451085.1, AL499627.1, AL500522.1, AL512288.1, AL512598.1, AL512604.3, AL512625.2, AL513211.1, AL513314.1, AL513320.1, AL513327.1, AL583722.2, AL589843.1, AL590133.1, AL590666.3,
AL590714.1, AL590787.1, AL590867.1, AL591222.1, AL592071.1, AL592166.1, AL592431.2, AL592494.2, AL596087.3, AL596094.1, AL603832.1, AL627171.1, AL645608.1, AL645608.5, AL645608.7, AL645608.8, AL645924.1, AL645939.4, AL645941.1, AL645941.3, AL662844.4, AL663074.1, AL669970.2, AL691403.2, AL691432.2,
AL691459.1, AL713866.1, AL731577.2, AL732314.6, AL772202.1, AL807740.1, AL807752.3, AL928654.2, ALAD, ALAS1, ALCAM, ALDH16A1, ALDH18A1, ALDH1A2, ALDH1A3, ALDH1A3-AS1, ALDH1B1, ALDH1L1, ALDH1L2, ALDH2, ALDH3A1, ALDH3A2, ALDH3B1, ALDH3B2, ALDH4A1,
ALDH5A1, ALDH6A1, ALDH7A1, ALDH9A1, ALDOA, ALDOC, ALG1, ALG10, ALG10B, ALG11, ALG12, ALG13, ALG1L2, ALG1L9P, ALG2, ALG3, ALG5, ALG8, ALG9, ALKAL2, ALKBH2, ALKBH3, ALKBH4, ALKBH5, ALKBH7,
ALKBH8, ALMS1, ALOX12, ALOX12B, ALOX12P2, ALOX15, ALOX5, ALOX5AP, ALOXE3, ALPK1, ALPK2, ALPL, ALS2CL, ALX4, ALYREF, AMACR, AMBRA1, AMD1, AMDHD1, AMDHD2, AMER1, AMER3, AMFR, AMH, AMIGO1,
AMIGO2, AMMECR1, AMMECR1L, AMN, AMN1, AMN1-AS1, AMOT, AMOTL1, AMOTL2, AMPD2, AMPD3, AMPH, AMZ1, AMZ2, AMZ2P1, ANAPC1, ANAPC10, ANAPC11, ANAPC13, ANAPC16, ANAPC2, ANAPC4, ANAPC5, ANAPC7, ANG,
ANGEL1, ANGEL2, ANGPT1, ANGPTL2, ANGPTL4, ANGPTL6, ANHX, ANK1, ANK2, ANK3, ANKAR, ANKDD1A, ANKDD1B, ANKEF1, ANKFY1, ANKH, ANKHD1, ANKHD1-DT, ANKIB1, ANKLE1, ANKLE2, ANKMY1, ANKMY2, ANKRA2, ANKRD10,
ANKRD11, ANKRD11-AS2, ANKRD12, ANKRD13A, ANKRD13B, ANKRD13C, ANKRD13C-DT, ANKRD13D, ANKRD16, ANKRD17, ANKRD17-DT, ANKRD18B, ANKRD19P, ANKRD2, ANKRD20A1, ANKRD20A11P, ANKRD20A18P, ANKRD20A3P, ANKRD20A5P, ANKRD20A8P, ANKRD23, ANKRD24, ANKRD27, ANKRD28, ANKRD29,
ANKRD30A, ANKRD30B, ANKRD31, ANKRD33B, ANKRD33BP1, ANKRD34A, ANKRD34B, ANKRD34C-AS1, ANKRD36, ANKRD36B, ANKRD36BP2, ANKRD36C, ANKRD37, ANKRD39, ANKRD40, ANKRD42, ANKRD42-DT, ANKRD44, ANKRD45, ANKRD46, ANKRD49, ANKRD50, ANKRD52, ANKRD53, ANKRD54,
ANKRD6, ANKRD60, ANKRD62, ANKRD63, ANKRD7, ANKRD9, ANKS1A, ANKS1B, ANKS3, ANKS6, ANKUB1, ANKZF1, ANLN, ANO1, ANO10, ANO2, ANO3, ANO4, ANO6, ANO7, ANO8, ANO9, ANP32A, ANP32B, ANP32E,
ANPEP, ANTKMT, ANTXR1, ANTXR2, ANXA11, ANXA2, ANXA2R, ANXA2R-AS1, ANXA3, ANXA4, ANXA5, ANXA6, ANXA7, ANXA8, ANXA8L1, AOC1, AOPEP, AOX1, AP000282.1, AP000317.1, AP000347.2, AP000350.5, AP000355.1, AP000547.3, AP000640.1,
AP000692.2, AP000697.1, AP000757.2, AP000769.2, AP000781.1, AP000821.1, AP000864.1, AP000892.1, AP000894.3, AP000894.4, AP000936.1, AP001005.3, AP001046.1, AP001062.1, AP001062.2, AP001062.3, AP001107.2, AP001107.3, AP001107.5, AP001160.2, AP001160.3, AP001178.1, AP001267.1, AP001267.2, AP001269.4,
AP001363.2, AP001412.1, AP001432.1, AP001437.1, AP001453.1, AP001596.1, AP001922.6, AP001972.4, AP002358.1, AP002433.1, AP002478.2, AP003031.1, AP003064.1, AP003068.1, AP003068.3, AP003119.3, AP003174.1, AP003306.2, AP003385.3, AP003419.2, AP003419.3, AP003550.1, AP003555.2, AP003559.1, AP003900.1,
AP004609.3, AP005131.2, AP005131.7, AP005264.1, AP005329.3, AP005432.2, AP006287.2, AP006621.1, AP1AR, AP1B1, AP1G1, AP1G2, AP1M1, AP1S1, AP1S2, AP1S3, AP2A1, AP2A2, AP2B1, AP2M1, AP2S1, AP3B1, AP3B2, AP3D1, AP3M1,
AP3M2, AP3S1, AP3S2, AP4B1, AP4E1, AP4M1, AP4S1, AP5B1, AP5M1, AP5S1, AP5Z1, APAF1, APBA1, APBA2, APBA3, APBB1, APBB1IP, APBB2, APBB3, APC, APC2, APCDD1, APEH, APEX1, APH1A,
APH1B, API5, APLF, APLN, APLP1, APLP2, APMAP, APOB, APOBEC3B, APOBEC3F, APOBEC3G, APOC2, APOC3, APOE, APOL2, APOL4, APOLD1, APOLTP, APOO, APP, APP-DT, APPBP2, APPL1, APPL2, APRT,
APTR, APTX, AQP11, AQP3, AQP5, AQP5-AS1, AQP6, AQR, ARAF, ARAP1, ARAP2, ARAP3, ARB2A, ARC, ARCN1, AREG, AREL1, ARF1, ARF3, ARF4, ARF5, ARF6, ARFGAP1, ARFGAP2, ARFGAP3,
ARFGEF1, ARFGEF1-DT, ARFGEF2, ARFGEF3, ARFIP1, ARFIP2, ARFRP1, ARG2, ARGLU1, ARHGAP1, ARHGAP10, ARHGAP11A, ARHGAP11B-DT, ARHGAP12, ARHGAP17, ARHGAP18, ARHGAP21, ARHGAP22, ARHGAP23, ARHGAP24, ARHGAP27, ARHGAP28, ARHGAP29, ARHGAP29-AS1, ARHGAP31-AS1,
ARHGAP32, ARHGAP33, ARHGAP36, ARHGAP4, ARHGAP40, ARHGAP42, ARHGAP42-AS1, ARHGAP44, ARHGAP45, ARHGAP5, ARHGAP6, ARHGAP8, ARHGAP9, ARHGDIA, ARHGDIG, ARHGEF1, ARHGEF10, ARHGEF10L, ARHGEF11, ARHGEF12, ARHGEF16, ARHGEF17, ARHGEF18, ARHGEF19, ARHGEF2,
ARHGEF2-AS2, ARHGEF25, ARHGEF26, ARHGEF26-AS1, ARHGEF28, ARHGEF3, ARHGEF33, ARHGEF37, ARHGEF39, ARHGEF4, ARHGEF4-AS1, ARHGEF40, ARHGEF6, ARHGEF7, ARID1A, ARID1B, ARID2, ARID3A, ARID3B, ARID3C, ARID4A, ARID4B, ARID5A, ARID5B, ARIH1,
ARIH2, ARIH2OS, ARK2C, ARK2N, ARL1, ARL10, ARL14EP, ARL15, ARL16, ARL2, ARL2-SNX15, ARL2BP, ARL3, ARL4A, ARL4C, ARL4D, ARL5A, ARL5AP3, ARL6, ARL6IP1, ARL6IP4, ARL6IP6, ARL8A, ARL8B, ARLN,
ARMC10, ARMC12, ARMC2, ARMC3, ARMC5, ARMC6, ARMC7, ARMC8, ARMC9, ARMCX3, ARMCX5, ARMCX5-GPRASP2, ARMH1, ARMH3, ARMH4, ARNT, ARNT2, ARNT2-DT, ARPC1A, ARPC1B, ARPC2, ARPC3, ARPC4, ARPC4-TTLL3, ARPC5,
ARPC5L, ARPIN, ARPIN-AP3S2, ARPP19, ARPP21, ARRB1, ARRB2, ARRDC1, ARRDC1-AS1, ARRDC2, ARRDC3, ARRDC3-AS1, ARSA, ARSB, ARSG, ARSI, ARSJ, ARSK, ART5, ARTN, ARV1, ARVCF, ARX, ASAH1, ASAH2B,
ASAP1, ASAP2, ASAP3, ASB1, ASB12, ASB13, ASB15-AS1, ASB16-AS1, ASB18, ASB5, ASB6, ASB7, ASB8, ASCC1, ASCC2, ASCC3, ASCL1, ASF1A, ASF1B, ASGR1, ASH1L, ASH2L, ASIC1, ASIC2, ASIC3,
ASIC4, ASL, ASNS, ASNSD1, ASPH, ASPHD1, ASPHD2, ASPNAT, ASPSCR1, ASRGL1, ASS1, ASTE1, ASTL, ASTN2, ASXL1, ASXL2, ASXL3, ASZ1, ATAD1, ATAD2, ATAD2B, ATAD3A, ATAD3B, ATAD3C, ATAT1,
ATCAY, ATE1, ATF1, ATF3, ATF4, ATF5, ATF6, ATF6-DT, ATF6B, ATF7, ATF7-NPFF, ATF7IP, ATF7IP2, ATG10, ATG101, ATG12, ATG13, ATG16L1, ATG16L2, ATG2A, ATG3, ATG4A, ATG4B, ATG4C, ATG4D,
ATG5, ATG7, ATG9A, ATG9B, ATIC, ATL1, ATL2, ATL3, ATM, ATMIN, ATN1, ATOH1, ATOH8, ATOSA, ATOSB, ATOX1, ATP10A, ATP10B, ATP10D, ATP11A, ATP11B, ATP11C, ATP13A1, ATP13A2, ATP13A3,
ATP13A4, ATP1A1, ATP1A1-AS1, ATP1A3, ATP1B1, ATP1B3, ATP23, ATP2A1, ATP2A1-AS1, ATP2A2, ATP2A3, ATP2B1, ATP2B1-AS1, ATP2B4, ATP2C1, ATP2C2, ATP4A, ATP5F1A, ATP5F1B, ATP5F1D, ATP5F1E, ATP5IF1, ATP5MC1, ATP5MC2, ATP5MC3,
ATP5ME, ATP5MF, ATP5MF-PTCD1, ATP5MFP1, ATP5MG, ATP5MGP7, ATP5MJ, ATP5MK, ATP5PB, ATP5PD, ATP5PDP3, ATP5PF, ATP5PO, ATP6AP1, ATP6AP1-DT, ATP6AP2, ATP6V0A1, ATP6V0A2, ATP6V0A4, ATP6V0B, ATP6V0C, ATP6V0CP3, ATP6V0D1, ATP6V0D1-DT, ATP6V0D2,
ATP6V0E1, ATP6V0E1P4, ATP6V0E2, ATP6V0E2-AS1, ATP6V1A, ATP6V1B1-AS1, ATP6V1B2, ATP6V1C1, ATP6V1C2, ATP6V1D, ATP6V1E2, ATP6V1F, ATP6V1FP2, ATP6V1G1, ATP6V1G2, ATP6V1G2-DDX39B, ATP6V1H, ATP7A, ATP7B, ATP8A1, ATP8A2, ATP8B1, ATP8B1-AS1, ATP8B2, ATP8B3,
ATP9A, ATP9B, ATPAF1, ATPAF2, ATPSCKMT, ATR, ATRAID, ATRN, ATRNL1, ATRX, ATXN1, ATXN10, ATXN1L, ATXN2, ATXN2-AS, ATXN2L, ATXN3, ATXN7, ATXN7L1, ATXN7L2, ATXN7L3, ATXN7L3B, AUH, AUNIP, AUP1,
AURKA, AURKAIP1, AURKB, AUTS2, AVL9, AVPI1, AVPR1A, AVPR1B, AVPR1B-DT, AWAT2, AXDND1, AXIN1, AXIN2, AXL, AZGP1, AZGP1P1, AZGP1P2, AZI2, AZIN1, AZIN2, B2M, B3GALNT1, B3GALNT2, B3GALT4, B3GALT5,
B3GALT5-AS1, B3GALT6, B3GALT9, B3GAT1, B3GAT2, B3GAT3, B3GLCT, B3GNT2, B3GNT3, B3GNT4, B3GNT5, B3GNT7, B4GALNT1, B4GALNT3, B4GALNT4, B4GALT1, B4GALT1-AS1, B4GALT2, B4GALT3, B4GALT4, B4GALT5, B4GALT6, B4GALT7, B4GAT1, B4GAT1-DT,
B9D1, B9D2, BAALC, BABAM1, BABAM2, BACC1, BACE1, BACH2, BAD, BAG1, BAG3, BAG4, BAG5, BAG6, BAHCC1, BAHD1, BAIAP2, BAIAP2-DT, BAIAP2L1, BAIAP2L2, BAIAP3, BAK1, BAMBI, BANCR, BANF1,
BANP, BAP1, BARD1, BARHL1, BARHL2, BARX2, BASP1, BASP1-AS1, BATF2, BATF3, BAX, BAZ1A, BAZ1A-AS1, BAZ1B, BAZ2A, BAZ2B, BBC3, BBIP1, BBLN, BBOF1, BBS1, BBS10, BBS12, BBS2, BBS4,
BBS5, BBS7, BBS7-DT, BBS9, BBX, BCAM, BCAN, BCAN-AS2, BCAP29, BCAP31, BCAR1, BCAR3, BCAS3, BCAS4, BCAT1, BCAT2, BCCIP, BCDIN3D, BCDIN3D-AS1, BCKDHA, BCKDHB, BCKDK, BCL10, BCL11A, BCL11B,
BCL2, BCL2L1, BCL2L11, BCL2L12, BCL2L13, BCL2L2, BCL2L2-PABPN1, BCL3, BCL6, BCL6B, BCL7A, BCL7B, BCL7C, BCL9, BCL9L, BCLAF1, BCO2, BCOR, BCORL1, BCR, BCRP2, BCRP8, BCS1L, BDH1, BDH2,
BDKRB2, BDNF, BDNF-AS, BDP1, BEAN1, BECN1, BEND3, BEND4, BEND5, BEND6, BEND7, BEST1, BEST3, BET1, BET1L, BEX3, BFAR, BFSP1, BFSP2-AS1, BHLHA15, BHLHE22-AS1, BHLHE40, BHLHE40-AS1, BHLHE41, BHMT2,
BICC1, BICD1, BICD2, BICDL1, BICDL2, BICRA, BICRA-AS2, BICRAL, BID, BIK, BIN1, BIN3, BIRC2, BIRC3, BIRC5, BIRC6, BIRC7, BIVM, BKGD, BLCAP, BLM, BLMH, BLOC1S1, BLOC1S2, BLOC1S3,
BLOC1S4, BLOC1S5, BLOC1S5-TXNDC5, BLOC1S6, BLTP1, BLTP2, BLTP3A, BLTP3B, BLTP3B-DT, BLVRA, BLVRB, BMAL1, BMAL2, BMERB1, BMF, BMI1, BMP1, BMP2, BMP2K, BMP2K-DT, BMP4, BMP6, BMP7, BMP8A, BMP8B,
BMPER, BMPR1A, BMPR2, BMS1, BMS1P1, BMS1P4, BMS1P4-AGAP5, BNC1, BNC2, BNIP1, BNIP2, BNIP3, BNIP3L, BOC, BOD1, BOD1L1, BOLA1, BOLA3, BOLA3-DT, BOLL, BOP1, BORA, BORCS5, BORCS7, BORCS8,
BPGM, BPHL, BPNT1, BPNT2, BPTF, BRAF, BRAP, BRAT1, BRCA2, BRCC3, BRD1, BRD10, BRD2, BRD3, BRD3OS, BRD4, BRD7, BRD9, BRD9P1, BRF1, BRF2, BRI3, BRI3BP, BRINP1, BRINP2,
BRINP3, BRINP3-DT, BRIP1, BRIX1, BRME1, BRMS1, BRMS1L, BROX, BRPF1, BRPF3, BRSK1, BRSK2, BRWD1, BRWD3, BSCL2, BSG, BSN, BSN-DT, BSPRY, BST2, BTAF1, BTBD1, BTBD19, BTBD3, BTBD6,
BTBD7, BTBD8, BTBD9, BTC, BTD, BTF3, BTF3L4, BTG1, BTG2, BTG2-DT, BTG3, BTG3-AS1, BTG4, BTK, BTN2A2, BTN2A3P, BTN3A2, BTN3A3, BTNL12P, BTNL9, BTRC, BUB1, BUB1B, BUB3, BUD13,
BUD13-DT, BUD23, BUD31, BX072579.2, BX255923.1, BX255925.1, BX284668.6, BX322234.2, BX323046.1, BX640515.1, BYSL, BZW1, BZW1-AS1, BZW2, C10orf143, C10orf53, C10orf67, C10orf67-AS1, C10orf88, C10orf88B, C10orf90, C10orf95-AS1, C11orf24, C11orf52, C11orf58,
C11orf68, C11orf71, C11orf91, C11orf96, C11orf98, C12orf42, C12orf43, C12orf56, C12orf57, C12orf60, C12orf75, C12orf76, C14orf119, C14orf39, C14orf93, C15orf40, C15orf61, C15orf62, C16orf46, C16orf86, C16orf95, C16orf95-DT, C17orf100, C17orf113, C17orf114,
C17orf47, C17orf58, C17orf67, C17orf75, C18orf32, C18orf54, C19orf12, C19orf25, C19orf38, C19orf44, C19orf47, C19orf48P, C19orf53, C19orf67, C19orf73, C1D, C1GALT1, C1GALT1C1, C1orf105, C1orf122, C1orf159, C1orf174, C1orf198, C1orf21, C1orf210,
C1orf216, C1orf220, C1orf35, C1orf50, C1orf52, C1orf53, C1orf54, C1orf56, C1orf74, C1orf94, C1QBP, C1QL1, C1QL2, C1QL3, C1QL4, C1QTNF1, C1QTNF1-AS1, C1QTNF12, C1QTNF2, C1QTNF4, C1QTNF5, C1QTNF6, C1QTNF8, C1R, C1RL,
C1S, C2, C20orf203, C20orf204, C20orf96, C21orf58, C21orf91, C22orf23, C22orf39, C22orf46P, C2CD2, C2CD2L, C2CD3, C2CD4A, C2CD4B, C2CD4C, C2CD5, C2orf15, C2orf42, C2orf68, C2orf69, C2orf69P4, C2orf72, C2orf76, C2orf92,
C3orf18, C3orf36, C3orf38, C3orf49, C3orf52, C3orf70, C3orf80, C3orf85, C4orf33, C4orf36, C4orf46, C4orf50, C5, C5AR1, C5orf15, C5orf22, C5orf24, C5orf34, C5orf47, C5orf63, C6orf120, C6orf132, C6orf136, C6orf141, C6orf47,
C6orf52, C6orf62, C6orf89, C7orf25, C7orf57, C8G, C8orf33, C8orf34, C8orf44, C8orf48, C8orf58, C8orf76, C8orf82, C8orf88, C9, C9orf163, C9orf40, C9orf43, C9orf47, C9orf72, C9orf78, C9orf85, CA10, CA11, CA12
